microRNA set: HOXB-AS1
Species: Homo sapiens
Database: miEAA, NPInter mature

microRNAs (28):
- hsa-miR-708-3p
- hsa-miR-331-3p
- hsa-miR-106a-3p
- hsa-miR-328-3p
- hsa-miR-4306
- hsa-miR-3118
- hsa-miR-422a
- hsa-miR-212-5p
- hsa-miR-378i
- hsa-miR-4644
- hsa-miR-28-3p
- hsa-miR-378c
- hsa-miR-134-5p
- hsa-miR-378a-5p
- hsa-miR-339-5p
- hsa-miR-877-3p
- hsa-miR-378h
- hsa-miR-330-3p
- hsa-miR-378f
- hsa-miR-151a-3p
- hsa-miR-185-3p
- hsa-miR-378d
- hsa-miR-3139
- hsa-miR-409-5p
- hsa-miR-378b
- hsa-miR-378e
- hsa-miR-214-5p
- hsa-miR-154-3p
